Organism: Homo sapiens
Source: Comparative Toxicogenomics Database

Marker or mechanism genes (3):
- BCL2 (BCL2 apoptosis regulator): PMID 12704018
- EGF (epidermal growth factor): PMID 26390243
- IL13 (interleukin 13): PMID 21203431

Therapeutic target genes (2):
- RAG2 (recombination activating 2): PMID 27315767
- GATA3 (GATA binding protein 3): PMID 27315767

Disease: Metaplasia
Identifier: MESH:D008679
